Organism: Xenopus tropicalis
Source: Alliance of Genome Resources disease annotations
Evidence codes: IEA electronic annotation

Associated genes (1):
- cry1 (cryptochrome circadian regulator 1): implicated via orthology, IEA based on CRY1 (Hsa)

Disease: delayed sleep phase syndrome
A sleep disorder characterized by an extreme evening preference, sleep-onset insomnia, and difficulty in awakening at the desired time.
Identifier: DOID:0111141
Synonyms: DSPD
Parent terms: is a advanced sleep phase syndrome
